GO term: transforming growth factor beta receptor activity, type II
Species: Xenopus tropicalis
Database: Gene Ontology annotations
Description: Combining with transforming growth factor beta to initiate a change in cell activity; upon ligand binding, binds to and catalyzes the phosphorylation of a type I TGF-beta receptor.
Identifier: GO:0005026
Synonyms: type II TGF-beta receptor activity; type II TGFbeta receptor activity; type II transforming growth factor beta receptor activity
Parent terms: is a transforming growth factor beta receptor activity
Aspect: molecular function
Evidence codes: IEA electronic annotation

Genes annotated directly (2):
- tgfbr2l (transforming growth factor, beta receptor 2 like): enables, IEA
- tgfbr2 (transforming growth factor beta receptor 2): enables, IEA
